# AV node cell action potential

Organism: Rattus norvegicus
Source: Gene Ontology annotations
Aspect: biological process
Evidence codes: IEA electronic annotation; ISO sequence orthology; ISS sequence or structural similarity

An action potential that occurs in an atrioventricular node cardiac muscle cell.

Genes annotated directly (4):
- Cacna1g (calcium voltage-gated channel subunit alpha1 G): involved in, ISS
- Scn10a (sodium voltage-gated channel alpha subunit 10): involved in, IEA; ISO
- Scn4b (sodium voltage-gated channel beta subunit 4): involved in, ISO
- Scn5a (sodium voltage-gated channel alpha subunit 5): involved in, ISS; ISO

Further genes annotated to more specific terms (3):
- Trpm4 (transient receptor potential cation channel, subfamily M, member 4)
- Cacna1c (calcium voltage-gated channel subunit alpha1 C)
- Cacnb2 (calcium voltage-gated channel auxiliary subunit beta 2)

Identifier: GO:0086016
Synonyms: atrioventricular node cardiac muscle cell action potential; AV node cardiac muscle cell action potential
Parent terms: is a cardiac muscle cell action potential; part of AV node cell to bundle of His cell signaling
Child terms with annotated genes: membrane depolarization during AV node cell action potential (5)
